Curated Gene Ontology annotations of one organism
Evidence codes: ISS sequence or structural similarity

cytoplasm (cellular component, GO:0005737)
- CRYAA (Alpha-crystallin A chain): located in, ISS

nucleus (cellular component, GO:0005634)
- CRYAA: located in, ISS

Organism: Manis javanica
